Integration of provirus
Homo sapiens, miEAA, miRPathDB Reactome mature

microRNAs (4):
- hsa-miR-100-5p
- hsa-miR-651-3p
- hsa-miR-671-5p
- hsa-miR-7978
